Organism: Drosophila melanogaster
Source: Gene Ontology annotations
Aspect: biological process
Evidence codes: IEA electronic annotation

Genes annotated directly (1):
- tefu (telomere fusion): involved in, IEA

Further genes annotated to more specific terms (114):
- Mps1 (Monopolar spindle 1)
- c(3)G (crossover suppressor on 3 of Gowen)
- bond (james bond)
- grau (grauzone)
- east (enhanced adult sensory threshold)
- mus312 (mutagen-sensitive 312)
- Btk (Bruton tyrosine kinase)
- spn-B (spindle B)
- cuff (cutoff)
- gammaTub37C (gamma-Tubulin at 37C)
- dia (diaphanous)
- Nup93-1 (Nucleoporin 93kD-1)
- pch2 (pachytene checkpoint 2)
- sa (spermatocyte arrest)
- cort (cortex)
- ssp2 (short spindle 2)
- mia (meiosis I arrest)
- spn-E (spindle E)
- Top2 (Topoisomerase 2)
- nenya (nenya)
- mei-9 (meiotic 9)
- bol (boule)
- Brca2 (BRCA2, DNA repair associated)
- vas (vasa)
- vilya (vilya)
- can (cannonball)
- Blm (Bloom syndrome helicase)
- mod(mdg4) (modifier of mdg4)
- DCTN4-p62 (Dynactin 4, p62 subunit)
- spn-A (spindle A)
- spn-D (spindle D)
- CG8679 (uncharacterized protein)
- Klp10A (Kinesin-like protein at 10A)
- p53 (p53)
- sau (sauron)
- krimp (krimper)
- mre11 (meiotic recombination 11)
- Hus1-like (Hus1-like)
- ghi (ghiberti)
- chic (chickadee)
- aly (always early)
- Klp67A (Kinesin-like protein at 67A)
- cona (corona)
- spir (spire)
- narya (narya)
- fws (four way stop)
- baf (barrier to autointegration factor)
- SA1 (Stromalin 1)
- okr (okra)
- mei-38 (meiotic 38)
- Msh6 (Msh6)
- del (deadlock)
- kel (kelch)
- hdm (hold'em)
- cpb (capping protein beta)
- orb2 (orb2)
- fzy (fizzy)
- Mcm5 (Minichromosome maintenance 5)
- tef (teflon)
- cpa (capping protein alpha)
- c(2)M (crossover suppressor on 2 of Manheim)
- pds5 (precocious dissociation of sisters 5)
- Rad51D (Rad51 recombinase D)
- Ercc1 (Ercc1)
- brun (brunelleschi)
- Rae1 (Rae1)
- Xpc (Xeroderma pigmentosum, complementation group C)
- corolla (corolla)
- fwd (four wheel drive)
- Kdm5 (Lysine demethylase 5)
- Grip71 (Grip71)
- Cks30A (Cyclin-dependent kinase subunit 30A)
- Exo84 (Exocyst 84)
- SRPK (SR Protein Kinase)
- CycG (Cyclin G)
- tomb (tombola)
- Nup154 (Nucleoporin 154kD)
- Nup62 (Nucleoporin 62kD)
- gwl (greatwall)
- mtrm (matrimony)
- Dred (Dctn1-related)
- Sec8 (Secretory 8)
- Det (Deterin)
- DCTN6-p27 (Dynactin 6, p27 subunit)
- DCTN1-p150 (Dynactin 1, p150 subunit)
- mei-41 (meiotic 41)
- CG42391 (uncharacterized protein)
- ball (ballchen)
- Klp3A (Kinesin-like protein at 3A)
- mei-218 (meiotic 218)
- mus304 (mutagen-sensitive 304)
- Arp10 (Actin-related protein 10)
- Src64B (Src oncogene at 64B)
- mei-217 (meiotic 217)
- DCTN3-p24 (Dynactin 3, p24 subunit)
- pbl (pebble)
- DCTN5-p25 (Dynactin 5, p25 subunit)
- rec (recombination-defective)
- DCTN2-p50 (Dynactin 2, p50 subunit)
- uno (univalents only)
- mus301 (mutagen-sensitive 301)
- vib (vibrator)
- nod (no distributive disjunction)
- enc (encore)
- lok (loki)
- mei-W68 (meiotic W68)
- mus81 (mus81)
- Fancd2 (Fancd2)
- Nipped-B (Nipped-B)
- mei-P22 (meiotic P22)
- aub (aubergine)
- zuc (zucchini)
- Arp1 (Actin-related protein 1)
- trem (trade embargo)

GO term: meiosis I cell cycle process
A process that contributes to the first meiotic division. The first meiotic division is the reductive division resulting in the separation of homologous chromosome pairs.
Identifier: GO:0061982
Synonyms: first meiotic cell division
Parent terms: is a meiotic cell cycle process
Child terms with annotated genes: meiotic DNA recombinase assembly (1); meiotic mismatch repair (2); meiotic DNA repair synthesis (3); resolution of meiotic recombination intermediates (10); meiotic gene conversion (2); meiosis I cytokinesis (14); meiosis I (75); G2/MI transition of meiotic cell cycle (1); meiotic DNA double-strand break formation (4); karyosome formation (29)
